deoxyribonucleoside monophosphate biosynthetic process
Canis lupus familiaris, Gene Ontology annotations

The chemical reactions and pathways resulting in the formation of a deoxyribonucleoside monophosphate, a compound consisting of a nucleobase linked to a deoxyribose sugar esterified with phosphate on the sugar.

Identifier: GO:0009157
Synonyms: deoxyribonucleoside monophosphate anabolism; deoxyribonucleoside monophosphate biosynthesis; deoxyribonucleoside monophosphate formation; deoxyribonucleoside monophosphate synthesis
Parent terms: is a nucleoside monophosphate biosynthetic process
Child terms with annotated genes: purine deoxyribonucleoside monophosphate biosynthetic process (3); pyrimidine deoxyribonucleoside monophosphate biosynthetic process (5)
Aspect: biological process
Evidence codes: IEA electronic annotation

Genes annotated directly (2):
- DCK (deoxycytidine kinase): involved in, IEA
- TK2 (thymidine kinase 2): involved in, IEA

Further genes annotated to more specific terms (6):
DGUOK, DUT, RRM1, SHMT1, TK1, TYMS
